GATA4 (GATA binding protein 4) (part 7 of 8)
Homo sapiens, GTRD 20.06

Method: at least one ChIP-seq meta-cluster of the factor in the promoter, -1000 to +100 bp from the transcription start site

Bound genes, continued:
PROCA1, PROCR, PRODH2, PROK2, PROM1, PROM2, PRORP, PRORSD1P, PROS1, PROSER1, PROSER2, PROSER2-AS1, PROSER3, PROX1, PROX1-AS1, PROZ, PRPF18, PRPF19, PRPF3, PRPF31, PRPF38A, PRPF38B, PRPF39, PRPF39-DT, PRPF4,
PRPF40A, PRPF40B, PRPF6, PRPF8, PRPH, PRPS2, PRPSAP1, PRPSAP2, PRR11, PRR13, PRR14, PRR14L, PRR15, PRR19, PRR29, PRR3, PRR36, PRR4, PRR5, PRR5-ARHGAP8, PRR5L, PRR7, PRR9, PRRC1, PRRC2A,
PRRC2B, PRRC2C, PRRG1, PRRG2, PRRT1, PRRT1B, PRRT2, PRRT3-AS1, PRRT4, PRRX1, PRRX2-AS1, PRSS1, PRSS12, PRSS16, PRSS2, PRSS23, PRSS27, PRSS3, PRSS36, PRSS3P1, PRTFDC1, PRTG, PRUNE1, PRUNE2, PRXL2A,
PRXL2B, PSAP, PSAPL1, PSAT1, PSCA, PSD, PSD2-AS1, PSD3, PSD4, PSEN1, PSG4, PSG6, PSIP1, PSKH1, PSMA1, PSMA2, PSMA2P3, PSMA3, PSMA3-AS1, PSMA4, PSMA5, PSMA6, PSMA7, PSMB1, PSMB10,
PSMB3, PSMB4, PSMB5, PSMB6, PSMB7, PSMB8, PSMB9, PSMC1, PSMC2, PSMC3IP, PSMC4, PSMC5, PSMC6, PSMD1, PSMD10, PSMD11, PSMD12, PSMD13, PSMD14, PSMD14-DT, PSMD2, PSMD3, PSMD4, PSMD5, PSMD6,
PSMD6-AS1, PSMD6-AS2, PSMD7, PSMD7-DT, PSMD8, PSMD9, PSME1, PSME2, PSME2P3, PSME3, PSME3IP1, PSME4, PSMF1, PSMG1, PSMG2, PSMG3, PSMG3-AS1, PSMG4, PSORS1C1, PSPC1, PSPH, PSRC1, PSTK, PSTPIP1, PSTPIP2,
PTAR1, PTBP1, PTBP3, PTCD1, PTCD2, PTCD3, PTCH1, PTCHD1, PTDSS1, PTDSS2, PTEN, PTER, PTGDR, PTGDS, PTGER2, PTGER4, PTGES, PTGES2, PTGES2-DT, PTGES3, PTGES3L, PTGES3L-AARSD1, PTGES3P5, PTGFRN, PTGR1,
PTGR2, PTGR3, PTGS2, PTH1R, PTH2R, PTK2, PTK2B, PTK6, PTK7, PTMA, PTMS, PTOV1, PTOV1-AS1, PTP4A1, PTP4A2, PTPA, PTPDC1, PTPMT1, PTPN1, PTPN11, PTPN12, PTPN13, PTPN14, PTPN18, PTPN2,
PTPN20, PTPN21, PTPN23, PTPN23-DT, PTPN4, PTPN6, PTPRA, PTPRB, PTPRC-AS1, PTPRD, PTPRE, PTPRF, PTPRG, PTPRG-AS1, PTPRH, PTPRK, PTPRM, PTPRN, PTPRO, PTPRR, PTPRS, PTPRT, PTRH1, PTRH2, PTRHD1,
PTS, PTTG1, PTTG1IP, PTTG1P2, PUDP, PUF60, PUM1, PUM2, PUM3, PURA, PURB, PURG, PURPL, PUS1, PUS10, PUS3, PUS7L, PUSL1, PVT1, PWP1, PWWP2A, PWWP2B, PXDN, PXDNL, PXK,
PXMP2, PXMP4, PXN, PXN-AS1, PXT1, PXYLP1, PYCR1, PYCR2, PYCR3, PYDC1, PYGB, PYGL, PYGO1, PYGO2, PYM1, PYROXD1, PYROXD2, PYURF, PZP, QARS1, QDPR, QKI, QNG1, QPCT, QPCTL,
QPRT, QRFPR, QRICH1, QRSL1, QSER1, QSOX1, QTGAL, QTMAN, QTRT1, QTRT2, R3HCC1, R3HCC1L, R3HDM1, R3HDM2, R3HDM2-DT, R3HDML-AS1, RAB10, RAB11A, RAB11B, RAB11B-AS1, RAB11FIP1, RAB11FIP2, RAB11FIP4, RAB11FIP5, RAB12,
RAB14, RAB17, RAB17-DT, RAB18, RAB1A, RAB1B, RAB21, RAB22A, RAB23, RAB24, RAB25, RAB26, RAB27A, RAB28, RAB2A, RAB2B, RAB30, RAB30-DT, RAB31, RAB32, RAB33A, RAB33B, RAB33B-AS1, RAB34, RAB35,
RAB35-AS1, RAB37, RAB38, RAB39A, RAB3A, RAB3C, RAB3D, RAB3GAP2, RAB3IL1, RAB3IP, RAB3IP-DT, RAB40A, RAB40B, RAB40C, RAB4A, RAB4A-AS1, RAB4B, RAB5A, RAB5B, RAB5C, RAB5IF, RAB6A, RAB7A, RAB8A, RAB8B,
RAB9A, RABAC1, RABEP1, RABEP2, RABGAP1, RABGAP1L, RABGAP1L-AS1, RABGAP1L-DT, RABGEF1, RABGEF1P1, RABGEF1P2, RABGGTA, RABGGTB, RABIF, RABL2A, RABL2B, RABL3, RABL6, RACGAP1, RACK1, RAD1, RAD17, RAD18, RAD21, RAD21-AS1,
RAD21L1, RAD23A, RAD23B, RAD50, RAD51, RAD51-AS1, RAD51AP1, RAD51AP2, RAD51B, RAD51C, RAD51D, RAD52, RAD54B, RAD54L, RAD9A, RAD9B, RADIL, RADX, RAE1, RAET1E, RAET1E-AS1, RAET1G, RAET1K, RAET1L, RAF1,
RAG1, RAI1, RAI14, RALA, RALB, RALBP1, RALGAPA1, RALGAPA2, RALGAPB, RALGDS, RALGPS1, RALGPS2, RALY, RAMAC, RAMP1, RAMP2, RAMP2-AS1, RAN, RANBP1, RANBP2, RANBP3, RANBP3-DT, RANBP6, RANBP9, RANGAP1,
RANGRF, RAP1B, RAP1GAP, RAP1GAP2-AS1, RAP1GDS1, RAP2A, RAP2B, RAP2C, RAPGEF1, RAPGEF2, RAPGEF3, RAPGEF4, RAPGEF4-AS1, RAPGEF5, RAPGEF6, RAPH1, RARA, RARB, RARG, RARRES1, RARS1, RARS2, RASA1, RASA2, RASA2-IT1,
RASAL1, RASAL2, RASAL2-AS1, RASD1, RASGEF1B, RASGRF1, RASGRP1, RASGRP2, RASGRP3, RASIP1, RASL10B, RASL11B, RASSF1, RASSF1-AS1, RASSF10, RASSF3, RASSF3-AS1, RASSF4, RASSF6, RASSF7, RASSF8, RASSF8-AS1, RASSF9, RAVER1, RAVER2,
RAX, RB1, RB1-DT, RB1CC1, RBAK, RBAK-RBAKDN, RBBP4, RBBP5, RBBP6, RBBP7, RBBP8, RBBP8NL, RBBP9, RBCK1, RBFA, RBFOX2, RBIS, RBISP4, RBKS, RBL1, RBL2, RBM10, RBM11P1, RBM12, RBM12B,
RBM12B-AS1, RBM12B-DT, RBM14, RBM14-RBM4, RBM15, RBM15-AS1, RBM15B, RBM17, RBM18, RBM19, RBM20, RBM22, RBM22P4, RBM23, RBM24, RBM25, RBM26, RBM26-AS1, RBM27, RBM27-POU4F3, RBM28, RBM3, RBM33, RBM33-DT, RBM34,
RBM38, RBM39, RBM4, RBM41, RBM42, RBM43, RBM45, RBM47, RBM48, RBM4B, RBM5, RBM5-AS1, RBM6, RBM7, RBM8A, RBMS1, RBMS2, RBMS3, RBMS3-AS2, RBMS3-AS3, RBMX, RBMX2, RBMY2JP, RBP2, RBP4,
RBPJ, RBPJL, RBPMS, RBPMS-AS1, RBPMS2, RBSN, RBX1, RC3H1, RC3H1-DT, RC3H2, RCAN1, RCAN2, RCAN3, RCBTB2, RCC1, RCC1L, RCC2, RCC2-AS1, RCCD1, RCE1, RCHY1, RCL1, RCN1, RCN2, RCOR1,
RCOR2, RCOR3, RDH10, RDH10-AS1, RDH11, RDH13, RDH5, RDM1, RDUR, RDX, REC8, RECQL, RECQL4, RECQL5, REELD1, REEP2, REEP3, REEP4, REEP5, REEP6, REG1A, REG1B, REG4, REL, REL-DT,
RELA, RELB, RELCH, RELL1, RELL2, RELN, RELT, REP15, REPIN1, REPS1, RER1, RERE, RERG, RERGL, RESF1, REST, RETNLB, RETREG1, RETREG2, RETREG3, RETSAT, REV1, REV3L, REX1BD, REXO1,
REXO2, REXO4, REXO5, RF02164, RFC1, RFC2, RFC3, RFC4, RFC5, RFESD, RFFL, RFK, RFKP2, RFNG, RFPL2, RFPL4AP4, RFT1, RFTN1, RFWD3, RFX1, RFX2, RFX2-AS1, RFX3, RFX5, RFX5-AS1,
RFX6, RFX7, RFXANK, RFXAP, RGCC, RGL1, RGL2, RGMA, RGMB, RGMB-AS1, RGN, RGP1, RGPD8, RGR, RGS1, RGS10, RGS13, RGS14, RGS16, RGS2, RGS20, RGS21, RGS3, RGS4, RGS5,
RGS6, RGS8, RGS9, RGS9BP, RGSL1, RHBDD1, RHBDD2, RHBDD3, RHBDF1, RHBDF2, RHBDL3, RHBG, RHCE, RHEB, RHEX, RHNO1, RHOA, RHOB, RHOBTB1, RHOBTB2, RHOBTB3, RHOC, RHOD, RHOF, RHOG,
RHOH, RHOJ, RHOQ, RHOT1, RHOT2, RHOXF1-AS1, RHOXF1P2, RHPN1, RHPN1-AS1, RHPN2, RIBC1, RIBC2, RIC1, RIC3, RIC8A, RIC8B, RICTOR, RIDA, RIF1, RIGI, RILP, RIMKLB, RIMOC1, RIMS1, RIMS2,
RIN2, RIN3, RING1, RINT1, RIOK1, RIOK2, RIOK3, RIOX1, RIOX2, RIPK1, RIPK2, RIPK4, RIPOR1, RIPOR2, RIPOR3-AS1, RIPPLY1, RIPPLY2, RIT1, RITA1, RLF, RLIG1, RLIM, RLIMP1, RMC1, RMDN1,
RMDN2, RMDN3, RMI1, RMI2, RMND1, RMND5A, RMND5B, RMP24, RMP64, RMRP, RMST, RN7SK, RN7SKP11, RN7SKP110, RN7SKP111, RN7SKP114, RN7SKP119, RN7SKP123, RN7SKP132, RN7SKP152, RN7SKP168, RN7SKP175, RN7SKP190, RN7SKP192, RN7SKP204,
RN7SKP220, RN7SKP223, RN7SKP234, RN7SKP235, RN7SKP236, RN7SKP241, RN7SKP242, RN7SKP244, RN7SKP253, RN7SKP259, RN7SKP273, RN7SKP276, RN7SKP285, RN7SKP293, RN7SKP38, RN7SKP40, RN7SKP57, RN7SKP8, RN7SKP81, RN7SKP9, RN7SKP92, RN7SKP97, RN7SL1, RN7SL104P, RN7SL116P,
RN7SL153P, RN7SL160P, RN7SL176P, RN7SL181P, RN7SL184P, RN7SL2, RN7SL233P, RN7SL237P, RN7SL246P, RN7SL269P, RN7SL273P, RN7SL3, RN7SL304P, RN7SL307P, RN7SL30P, RN7SL333P, RN7SL336P, RN7SL338P, RN7SL344P, RN7SL346P, RN7SL352P, RN7SL35P, RN7SL363P, RN7SL36P, RN7SL385P,
RN7SL38P, RN7SL398P, RN7SL408P, RN7SL413P, RN7SL415P, RN7SL418P, RN7SL443P, RN7SL445P, RN7SL446P, RN7SL454P, RN7SL45P, RN7SL4P, RN7SL518P, RN7SL519P, RN7SL51P, RN7SL521P, RN7SL525P, RN7SL531P, RN7SL547P, RN7SL568P, RN7SL571P, RN7SL57P, RN7SL602P, RN7SL604P, RN7SL606P,
RN7SL635P, RN7SL65P, RN7SL670P, RN7SL672P, RN7SL681P, RN7SL688P, RN7SL692P, RN7SL736P, RN7SL738P, RN7SL749P, RN7SL754P, RN7SL75P, RN7SL774P, RN7SL783P, RN7SL79P, RN7SL820P, RN7SL828P, RN7SL831P, RN7SL832P, RN7SL845P, RN7SL846P, RN7SL87P, RN7SL93P, RNA5SP103, RNA5SP104,
RNA5SP108, RNA5SP116, RNA5SP128, RNA5SP133, RNA5SP137, RNA5SP146, RNA5SP147, RNA5SP150, RNA5SP155, RNA5SP160, RNA5SP168, RNA5SP169, RNA5SP178, RNA5SP179, RNA5SP18, RNA5SP182, RNA5SP204, RNA5SP207, RNA5SP21, RNA5SP210, RNA5SP216, RNA5SP217, RNA5SP22, RNA5SP223, RNA5SP230,
RNA5SP234, RNA5SP237, RNA5SP240, RNA5SP241, RNA5SP249, RNA5SP272, RNA5SP276, RNA5SP283, RNA5SP285, RNA5SP293, RNA5SP294, RNA5SP295, RNA5SP324, RNA5SP328, RNA5SP339, RNA5SP344, RNA5SP349, RNA5SP354, RNA5SP360, RNA5SP373, RNA5SP392, RNA5SP395, RNA5SP40, RNA5SP431, RNA5SP44,
RNA5SP442, RNA5SP448, RNA5SP456, RNA5SP458, RNA5SP470, RNA5SP472, RNA5SP481, RNA5SP486, RNA5SP490, RNA5SP493, RNA5SP497, RNA5SP50, RNA5SP527, RNA5SP60, RNA5SP61, RNA5SP71, RNA5SP72, RNA5SP74, RNA5SP82, RNA5SP89, RNASE11, RNASE4, RNASE6, RNASE7, RNASEH1,
RNASEH1-DT, RNASEH2A, RNASEH2B, RNASEH2C, RNASEK-C17orf49, RNASET2, RND1, RND2, RND3, RNF10, RNF103, RNF103-CHMP3, RNF11, RNF111, RNF112, RNF114, RNF115, RNF121, RNF122, RNF123, RNF125, RNF126, RNF128, RNF13, RNF130,
RNF135, RNF138, RNF138P2, RNF139, RNF139-DT, RNF14, RNF141, RNF144A, RNF144B, RNF145, RNF146, RNF149, RNF150, RNF152, RNF157, RNF157-AS1, RNF166, RNF167, RNF168, RNF169, RNF170, RNF175, RNF180, RNF181, RNF182,
RNF185, RNF186-AS1, RNF187, RNF19A, RNF19B, RNF2, RNF20, RNF207, RNF212, RNF212B, RNF213, RNF214, RNF215, RNF216, RNF216P1, RNF217, RNF217-AS1, RNF220, RNF227, RNF24, RNF25, RNF26, RNF32, RNF32-DT, RNF34,
RNF38, RNF39, RNF4, RNF40, RNF41, RNF43, RNF44, RNF5, RNF6, RNF7, RNF8, RNFT1, RNFT1-DT, RNFT2, RNGTT, RNGTTP1, RNH1, RNMT, RNPC3, RNPC3-DT, RNPEP, RNPEPL1, RNPS1, RNU1-1, RNU1-130P,
RNU1-132P, RNU1-133P, RNU1-134P, RNU1-140P, RNU1-16P, RNU1-36P, RNU1-55P, RNU1-5P, RNU1-64P, RNU1-7P, RNU1-83P, RNU11, RNU11-2P, RNU11-5P, RNU12, RNU2-17P, RNU2-19P, RNU2-2, RNU2-20P, RNU2-21P, RNU2-22P, RNU2-28P, RNU2-29P, RNU2-33P, RNU2-35P,
RNU2-37P, RNU2-39P, RNU2-41P, RNU2-42P, RNU2-48P, RNU2-52P, RNU2-58P, RNU2-5P, RNU2-63P, RNU2-72P, RNU4-1, RNU4-11P, RNU4-18P, RNU4-2, RNU4-20P, RNU4-25P, RNU4-40P, RNU4-41P, RNU4-42P, RNU4-53P, RNU4-59P, RNU4-63P, RNU4-70P, RNU4-71P, RNU4-75P,
RNU4-9P, RNU4ATAC, RNU4ATAC16P, RNU5A-1, RNU5A-2P, RNU5A-7P, RNU5A-8P, RNU5B-1, RNU5B-4P, RNU5D-1, RNU5E-1, RNU5E-4P, RNU5E-6P, RNU5F-2P, RNU5F-4P, RNU5F-7P, RNU6-1, RNU6-1011P, RNU6-1013P, RNU6-1016P, RNU6-1018P, RNU6-1019P, RNU6-101P, RNU6-1026P, RNU6-1031P,
RNU6-1032P, RNU6-1034P, RNU6-1039P, RNU6-1046P, RNU6-1069P, RNU6-107P, RNU6-1091P, RNU6-1093P, RNU6-10P, RNU6-1103P, RNU6-1105P, RNU6-1106P, RNU6-1108P, RNU6-1109P, RNU6-1113P, RNU6-1116P, RNU6-112P, RNU6-1137P, RNU6-114P, RNU6-1158P, RNU6-1177P, RNU6-1187P, RNU6-1195P, RNU6-1196P, RNU6-11P,
RNU6-1220P, RNU6-1223P, RNU6-1233P, RNU6-1242P, RNU6-1249P, RNU6-1261P, RNU6-1263P, RNU6-1276P, RNU6-1289P, RNU6-1301P, RNU6-1309P, RNU6-1326P, RNU6-1327P, RNU6-1331P, RNU6-1338P, RNU6-161P, RNU6-163P, RNU6-169P, RNU6-171P, RNU6-175P, RNU6-178P, RNU6-188P, RNU6-194P, RNU6-197P, RNU6-2,
RNU6-205P, RNU6-221P, RNU6-223P, RNU6-229P, RNU6-230P, RNU6-23P, RNU6-242P, RNU6-24P, RNU6-252P, RNU6-258P, RNU6-268P, RNU6-269P, RNU6-271P, RNU6-293P, RNU6-301P, RNU6-304P, RNU6-307P, RNU6-312P, RNU6-316P, RNU6-323P, RNU6-347P, RNU6-348P, RNU6-351P, RNU6-363P, RNU6-367P,
RNU6-369P, RNU6-384P, RNU6-399P, RNU6-39P, RNU6-401P, RNU6-406P, RNU6-40P, RNU6-410P, RNU6-411P, RNU6-431P, RNU6-433P, RNU6-435P, RNU6-437P, RNU6-438P, RNU6-444P, RNU6-450P, RNU6-451P, RNU6-462P, RNU6-466P, RNU6-469P, RNU6-477P, RNU6-479P, RNU6-47P, RNU6-493P, RNU6-503P,
RNU6-531P, RNU6-535P, RNU6-53P, RNU6-547P, RNU6-554P, RNU6-559P, RNU6-55P, RNU6-563P, RNU6-564P, RNU6-570P, RNU6-575P, RNU6-584P, RNU6-592P, RNU6-599P, RNU6-620P, RNU6-624P, RNU6-648P, RNU6-651P, RNU6-652P, RNU6-653P, RNU6-658P, RNU6-65P, RNU6-678P, RNU6-67P, RNU6-681P,
RNU6-690P, RNU6-694P, RNU6-702P, RNU6-707P, RNU6-71P, RNU6-724P, RNU6-727P, RNU6-740P, RNU6-742P, RNU6-744P, RNU6-757P, RNU6-759P, RNU6-762P, RNU6-774P, RNU6-784P, RNU6-793P, RNU6-8, RNU6-800P, RNU6-807P, RNU6-810P, RNU6-813P, RNU6-821P, RNU6-833P, RNU6-834P, RNU6-839P,
RNU6-842P, RNU6-844P, RNU6-849P, RNU6-84P, RNU6-853P, RNU6-856P, RNU6-85P, RNU6-869P, RNU6-875P, RNU6-877P, RNU6-883P, RNU6-884P, RNU6-889P, RNU6-892P, RNU6-89P, RNU6-9, RNU6-901P, RNU6-907P, RNU6-90P, RNU6-923P, RNU6-92P, RNU6-939P, RNU6-943P, RNU6-952P, RNU6-954P,
RNU6-960P, RNU6-961P, RNU6-976P, RNU6-992P, RNU6-999P, RNU6ATAC, RNU6ATAC21P, RNU6ATAC29P, RNU6ATAC32P, RNU6ATAC33P, RNU7-1, RNU7-124P, RNU7-128P, RNU7-136P, RNU7-13P, RNU7-156P, RNU7-172P, RNU7-195P, RNU7-200P, RNU7-20P, RNU7-23P, RNU7-27P, RNU7-3P, RNU7-42P, RNU7-45P,
RNU7-51P, RNU7-55P, RNU7-60P, RNU7-65P, RNU7-70P, RNU7-71P, RNU7-79P, RNU7-84P, RNU7-88P, RNU7-8P, RNVU1-14, RNVU1-15, RNVU1-2, RNVU1-21, RNVU1-22, RNVU1-23, RNVU1-26, RNVU1-27, RNVU1-28, RNVU1-2A, RNVU1-3, RNVU1-31, RNVU1-34, RNVU1-4, RNVU1-6,
RNVU1-7, RNY1, RNY1P10, RNY1P13, RNY1P16, RNY1P4, RNY3, RNY3P11, RNY3P9, RNY4, RNY4P14, RNY4P18, RNY4P28, RO60, ROBO1, ROBO2, ROBO4, ROCK1P1, ROCK2, ROGDI, ROMO1, ROR1, ROR1-AS1, ROR2, RORA-AS1,
RORC, RP1, RP1L1, RP2, RP9, RP9P, RPA1, RPA2, RPA3, RPAIN, RPAP1, RPAP2, RPAP3, RPE, RPF1, RPF2, RPGRIP1L, RPH3AL, RPIA, RPL10, RPL10A, RPL10AP9, RPL10P11, RPL10P7, RPL11,
RPL11P1, RPL12, RPL12P25, RPL12P7, RPL13, RPL13A, RPL13AP17, RPL13AP20, RPL13AP27, RPL13P5, RPL14, RPL15, RPL15P1, RPL15P11, RPL15P20, RPL17, RPL17-C18orf32, RPL17P12, RPL17P22, RPL17P3, RPL17P30, RPL17P41, RPL17P46, RPL18, RPL18A,
RPL18AP12, RPL19, RPL19P11, RPL19P3, RPL19P8, RPL21, RPL21P116, RPL21P119, RPL21P12, RPL21P126, RPL21P130, RPL21P133, RPL21P16, RPL21P18, RPL21P19, RPL21P2, RPL21P24, RPL21P25, RPL21P27, RPL21P37, RPL21P43, RPL21P50, RPL21P64, RPL21P7, RPL21P92,
RPL22, RPL22L1, RPL23, RPL23A, RPL23AP11, RPL23AP18, RPL23AP36, RPL23AP55, RPL23AP65, RPL23AP7, RPL23AP76, RPL23AP79, RPL23AP80, RPL23AP82, RPL23AP94, RPL23P8, RPL24, RPL24P3, RPL26, RPL26L1, RPL26L1-AS1, RPL26P26, RPL26P28, RPL27, RPL27A,
RPL27P4, RPL28, RPL29, RPL3, RPL30, RPL30P3, RPL31, RPL31P24, RPL31P25, RPL31P36, RPL31P38, RPL31P46, RPL31P49, RPL31P5, RPL31P55, RPL32, RPL32P20, RPL32P27, RPL32P29, RPL32P3, RPL34, RPL34-DT, RPL34P16, RPL34P18, RPL35,
RPL35A, RPL35AP, RPL35AP17, RPL35AP18, RPL35P1, RPL36, RPL36A, RPL36A-HNRNPH2, RPL36AL, RPL36AP21, RPL36AP29, RPL36AP38, RPL36P1, RPL37, RPL37A, RPL37A-DT, RPL38, RPL39, RPL3L, RPL4, RPL41, RPL5, RPL5P11, RPL5P18, RPL5P23,
RPL5P24, RPL6, RPL6P12, RPL6P25, RPL6P6, RPL7, RPL7A, RPL7AP14, RPL7AP21, RPL7AP29, RPL7AP32, RPL7AP34, RPL7AP35, RPL7AP4, RPL7AP47, RPL7AP48, RPL7AP54, RPL7AP60, RPL7AP67, RPL7AP74, RPL7AP78, RPL7AP80, RPL7AP82, RPL7AP83, RPL7L1,
RPL7L1P12, RPL7L1P8, RPL7P25, RPL7P30, RPL7P35, RPL7P49, RPL7P53, RPL7P60, RPL8, RPL8P4, RPL9, RPL9P11, RPL9P12, RPL9P14, RPL9P17, RPL9P24, RPL9P30, RPLP0, RPLP0P12, RPLP0P2, RPLP1, RPLP1P13, RPLP2, RPLP2P4, RPN1,
RPN2, RPP14, RPP21, RPP25, RPP25L, RPP30, RPP40, RPPH1, RPRD1A, RPRD1B, RPRD2, RPS10, RPS10-NUDT3, RPS10P9, RPS11, RPS12, RPS13, RPS14, RPS14P6, RPS15, RPS15A, RPS15AP14, RPS15AP22, RPS15AP25, RPS15AP27,
RPS15AP29, RPS15AP30, RPS15AP5, RPS15AP6, RPS15P2, RPS16, RPS16P2, RPS17, RPS17P6, RPS17P7, RPS18, RPS18P3, RPS19, RPS19BP1, RPS19P7, RPS2, RPS20, RPS20P28, RPS20P29, RPS20P31, RPS21, RPS21-DT, RPS21P5, RPS23, RPS23P3,
RPS24, RPS25, RPS25P7, RPS26, RPS27, RPS27A, RPS27L, RPS27P18, RPS27P30, RPS28, RPS29, RPS29P19, RPS29P20, RPS29P28, RPS2P15, RPS2P20, RPS2P31, RPS2P36, RPS2P37, RPS2P57, RPS3, RPS3A, RPS3AP38, RPS3AP7, RPS3AP8,
RPS4X, RPS4XP13, RPS4XP16, RPS4XP6, RPS5, RPS5P5, RPS6, RPS6KA1, RPS6KA2, RPS6KA3, RPS6KA4, RPS6KA5, RPS6KB1, RPS6KB2, RPS6KC1, RPS6P10, RPS6P17, RPS7, RPS7P1, RPS7P8, RPS8, RPS9, RPSA, RPSAP11, RPSAP19,
RPSAP31, RPSAP52, RPSAP64, RPSAP70, RPTOR, RPUSD1, RPUSD2, RPUSD3, RPUSD4, RRAD, RRAGA, RRAGC, RRAGC-DT, RRAS, RRAS2, RRBP1, RREB1, RRH, RRM1, RRM2, RRM2B, RRN3, RRN3P1, RRP1, RRP12,
RRP15, RRP1B, RRP36, RRP7A, RRP7BP, RRP8, RRP9, RRS1, RRS1-DT, RSAD1, RSAD2, RSBN1, RSBN1L, RSF1, RSL1D1, RSL24D1, RSPH3, RSPH9, RSPO2, RSPO4, RSPRY1, RSRC1, RSRC2, RSRP1, RSU1,
RTCA, RTCB, RTEL1, RTEL1-TNFRSF6B, RTF1, RTF2, RTKN, RTL1, RTL10, RTL6, RTL8C, RTL9, RTN1, RTN2, RTN3, RTN4, RTN4IP1, RTN4R, RTN4RL2, RTP1, RTP3, RTP5, RTRAF, RTTN, RUBCN,
RUFY1, RUFY2, RUFY3, RUMY1, RUMY2, RUNDC1, RUNDC3A, RUNDC3B, RUNX1T1, RUNX3, RUSC1, RUSC2, RUSF1, RUSF1-DT, RUVBL1, RUVBL1-AS1, RUVBL2, RWDD1, RWDD2A, RWDD3, RWDD3-DT, RWDD4, RXFP1, RXFP4, RXRA,
RXRG, RXYLT1, RYK, RYR2, RYR3, S100A1, S100A10, S100A11, S100A13, S100A14, S100A16, S100A2, S100A4, S100A6, S100P, S100PBP, S100Z, S1PR3, S1PR5, SAAL1, SAC3D1, SACK1A, SACK1A-AS1, SACK1D, SACK1E,
SACK1F, SACK1G, SACM1L, SACS, SAE1, SAFB, SAFB2, SALL1, SALL3, SALL4, SALL4P5, SALRNA3, SAMD10, SAMD11, SAMD12, SAMD13, SAMD14, SAMD15, SAMD3, SAMD4A, SAMD4B, SAMD5, SAMD7, SAMD8, SAMD9L,
SAMHD1, SAMM50, SAMSN1, SAMSN1-AS1, SAMTOR, SANBR, SAP130, SAP18, SAP30, SAP30-DT, SAP30BP, SAP30BP-AS1, SAP30L, SAP30L-AS1, SAPCD2, SAR1A, SAR1B, SARAF, SARDH, SARM1, SARNP, SARS2, SART1, SART3, SASH1,
SASS6, SAT1, SAT1-DT, SAT2, SATB1, SATB2, SATB2-AS1, SAV1, SAXO1, SAXO2, SAXO4, SAXO5, SAXO6, SAYSD1, SBDS, SBDSP1, SBF1, SBF1P1, SBF2, SBF2-AS1, SBK1, SBNO1, SBNO1-AS1, SBNO2, SBSPON,
SC5D, SCAANT1, SCAF1, SCAF11, SCAF4, SCAF8, SCAI, SCAMP1, SCAMP1-AS1, SCAMP2, SCAMP3, SCAMP4, SCAMP5, SCAND1, SCAND3, SCAP, SCAPER, SCARB1, SCARB2, SCARF2, SCARNA1, SCARNA10, SCARNA16, SCARNA17, SCARNA18B,
SCARNA2, SCARNA20, SCARNA3, SCAT2, SCAT8, SCD, SCD5, SCDAL, SCFD1, SCFD2, SCFD2-AS1, SCG2, SCG3, SCG5, SCG5-AS1, SCGN, SCHIP1, SCIRT, SCLT1, SCLY, SCMH1, SCMH1-DT, SCML1, SCML2, SCML4,
SCN1A, SCN2A, SCN3A, SCN7A, SCN8A, SCN9A, SCNN1A, SCNN1G, SCO1, SCO2, SCOC, SCP2, SCP2D1, SCPEP1, SCRIB, SCRN1, SCRN2, SCRN3, SCRT1, SCTR-AS1, SCUBE1, SCUBE1-AS1, SCUBE2, SCX, SCYL1,
SCYL2, SCYL2P1, SCYL3, SDAD1, SDAD1P1, SDC1, SDC2, SDC3, SDC4, SDCBP, SDCBP2, SDCBP2-AS1, SDCBPP1, SDCCAG8, SDE2, SDF2, SDF2L1, SDF4, SDHA, SDHAF1, SDHAF2, SDHAF3, SDHAF4, SDHAP2, SDHAP3,
SDHAP4, SDHB, SDHC, SDHD, SDK1, SDK2, SDR39U1, SDR42E1, SEC11A, SEC11C, SEC13, SEC14L1, SEC14L2, SEC14L5, SEC16A, SEC1P, SEC22A, SEC22B, SEC22C, SEC23A, SEC23A-AS1, SEC23B, SEC23IP, SEC24A, SEC24B,
SEC24B-AS1, SEC24C, SEC24D, SEC31A, SEC31B, SEC61A1, SEC61A2, SEC61B, SEC61G, SEC61G-DT, SEC62, SEC63, SEC63P1, SECISBP2, SECISBP2L, SEH1L, SEL1L, SEL1L2, SEL1L3, SELENBP1, SELENOF, SELENOH, SELENOI, SELENOK, SELENOM,
SELENOP, SELENOS, SELENOT, SELENOW, SELL, SEM1, SEMA3A, SEMA3B, SEMA3C, SEMA3D, SEMA3E, SEMA3F, SEMA3G, SEMA4B, SEMA4C, SEMA5A, SEMA5A-AS1, SEMA5B, SEMA6A, SEMA6C, SEMA6D, SEMA7A, SEMG1, SENP1, SENP2,
SENP3, SENP5, SENP6, SENP7, SENP8, SEPHS1P6, SEPSECS, SEPTIN1, SEPTIN10, SEPTIN11, SEPTIN12, SEPTIN14, SEPTIN2, SEPTIN4, SEPTIN4-AS1, SEPTIN7, SEPTIN7-DT, SEPTIN7P1, SEPTIN7P12, SEPTIN7P13, SEPTIN7P2, SEPTIN7P3, SEPTIN7P8, SEPTIN8, SEPTIN9,
SERAC1, SERBP1, SERF2, SERGEF, SERHL2, SERINC1, SERINC3, SERINC4, SERINC5, SERP1, SERPINA1, SERPINA11, SERPINA3, SERPINA4, SERPINA5, SERPINA6, SERPINA7, SERPINB1, SERPINB3, SERPINB4, SERPINB6, SERPINB7, SERPINB8, SERPINB9, SERPINE1,
SERPINE2, SERPINF1, SERPINF2, SERPINH1, SERPINI1, SERTAD1, SERTAD2, SERTAD3, SERTAD3-AS1, SERTAD4, SERTM2, SESN1, SESN2, SESN3, SESTD1, SET, SETBP1, SETBP1-DT, SETD1A, SETD1B, SETD2, SETD3, SETD4, SETD5, SETD6,
SETD9, SETDB1, SETDB2, SEZ6L2, SF1, SF3A1, SF3A2, SF3A3, SF3B1, SF3B2, SF3B3, SF3B4, SF3B5, SF3B6, SFI1, SFMBT1, SFPQ, SFR1, SFRP1, SFRP5, SFSWAP, SFT2D1, SFT2D2, SFT2D3, SFTA1P,
SFTA2, SFTA3, SFTPB, SFTPC, SFXN3, SFXN5, SGCB, SGCE, SGIP1, SGK1, SGK3, SGMS1, SGMS2, SGO1, SGO2, SGPL1, SGSH, SGSM1, SGSM2, SGSM3, SGTA, SGTB, SH2B1, SH2B2, SH2B3,
SH2D1B, SH2D2A, SH2D3C, SH2D4A, SH2D4B, SH2D5, SH2D6, SH2D7, SH3BGR, SH3BGRL2, SH3BGRL3, SH3BP2, SH3BP4, SH3BP5, SH3BP5L, SH3D19, SH3GL2, SH3GL3, SH3GLB1, SH3KBP1, SH3PXD2A, SH3PXD2B, SH3RF1, SH3RF2, SH3TC1,
SH3TC2, SH3TC2-DT, SH3YL1, SHANK2, SHARPIN, SHB, SHBG, SHC1, SHC2, SHC4, SHCBP1, SHE, SHFL, SHISA4, SHISA5, SHISAL2A, SHKBP1, SHLD1, SHLD2, SHLD3, SHOC1, SHOC2, SHPK, SHPRH, SHQ1,
SHROOM3, SHTN1, SI, SIAE, SIAH1, SIDT1, SIDT2, SIGIRR, SIGLEC15, SIGMAR1, SIK2, SIK3, SIKE1, SIL1, SIM1, SIN3A, SIN3B, SINHCAF, SIPA1, SIPA1L1, SIPA1L2, SIPA1L3, SIRAL1, SIRAL2, SIRLNT,
SIRT1, SIRT2, SIRT3, SIRT4, SIRT6, SIRT7, SIVA1, SIX1, SIX2, SIX3, SIX3-AS1, SIX4, SIX5, SKA1, SKA2, SKA3, SKAP1, SKAP2, SKIC2, SKIC3, SKIC8, SKIDA1, SKIL, SKP1, SKP2,
SLA, SLAIN1, SLAIN2, SLAMF8, SLBP, SLC10A3, SLC10A7, SLC11A1, SLC11A2, SLC12A2, SLC12A2-DT, SLC12A3, SLC12A4, SLC12A5, SLC12A6, SLC12A7, SLC12A8, SLC12A9, SLC12A9-AS1, SLC13A3, SLC13A4, SLC13A5, SLC14A1, SLC14A2, SLC15A4,
SLC16A1, SLC16A10, SLC16A11, SLC16A12-AS1, SLC16A13, SLC16A14, SLC16A3, SLC16A5, SLC16A6, SLC16A7, SLC16A9, SLC17A1, SLC17A3, SLC17A5, SLC17A6-DT, SLC18A1, SLC18B1, SLC19A1, SLC19A2, SLC19A3, SLC1A2, SLC1A2-AS1, SLC1A2-AS2, SLC1A3, SLC1A4,
SLC1A5, SLC20A1, SLC20A2, SLC22A1, SLC22A10, SLC22A11, SLC22A13, SLC22A14, SLC22A15, SLC22A17, SLC22A23, SLC22A4, SLC22A5, SLC23A1, SLC23A2, SLC24A1, SLC24A4, SLC25A1, SLC25A10, SLC25A11, SLC25A12, SLC25A13, SLC25A14, SLC25A15, SLC25A16,
SLC25A17, SLC25A18, SLC25A19, SLC25A21, SLC25A22, SLC25A23, SLC25A24, SLC25A25, SLC25A26, SLC25A27, SLC25A28, SLC25A29, SLC25A3, SLC25A30, SLC25A32, SLC25A33, SLC25A35, SLC25A36, SLC25A37, SLC25A38, SLC25A4, SLC25A40, SLC25A42, SLC25A44, SLC25A45,
SLC25A46, SLC25A5, SLC25A5-AS1, SLC25A51, SLC25A5P1, SLC25A5P5, SLC26A1, SLC26A10P, SLC26A11, SLC26A2, SLC26A4, SLC26A5, SLC26A6, SLC26A8, SLC26A9, SLC27A1, SLC27A2, SLC27A3, SLC27A4, SLC27A5, SLC27A6, SLC28A1, SLC28A2-AS1, SLC29A1, SLC29A3,
SLC2A1, SLC2A1-DT, SLC2A10, SLC2A11, SLC2A12, SLC2A13, SLC2A2, SLC2A3, SLC2A4, SLC2A4RG, SLC2A8, SLC2A9, SLC30A1, SLC30A2, SLC30A3, SLC30A4, SLC30A5, SLC30A6, SLC30A6-DT, SLC30A7, SLC30A9, SLC31A1, SLC31A2, SLC33A1, SLC33A2,
SLC34A1, SLC34A2, SLC35A1, SLC35A2, SLC35A3, SLC35A4, SLC35A5, SLC35B1, SLC35B2, SLC35B3, SLC35B4, SLC35C1, SLC35D1, SLC35D4, SLC35E1, SLC35E2B, SLC35E3, SLC35E4, SLC35F2, SLC35F5, SLC35F6, SLC35G1, SLC35G2, SLC35H1, SLC36A1,
SLC36A3, SLC36A4, SLC37A1, SLC37A3, SLC37A4, SLC38A1, SLC38A10, SLC38A11, SLC38A12, SLC38A2, SLC38A2-AS1, SLC38A4, SLC38A4-AS1, SLC38A6, SLC38A8, SLC38A9, SLC39A1, SLC39A10, SLC39A11, SLC39A12, SLC39A13, SLC39A13-AS1, SLC39A14, SLC39A3, SLC39A4,
SLC39A6, SLC39A7, SLC39A8, SLC39A9, SLC3A1, SLC3A2, SLC40A1, SLC41A1, SLC41A2, SLC41A3, SLC43A1, SLC43A2, SLC43A3, SLC44A1, SLC44A3-AS1, SLC44A4, SLC45A1, SLC45A2, SLC45A4, SLC46A1, SLC46A3, SLC47A2, SLC48A1, SLC49A4, SLC4A11,
SLC4A1AP, SLC4A2, SLC4A3, SLC4A4, SLC4A5, SLC4A7, SLC4A8, SLC4A8-AS1, SLC4A9, SLC50A1, SLC51A, SLC52A2, SLC5A1, SLC5A2, SLC5A3, SLC5A4-AS1, SLC5A4P1, SLC5A6, SLC5A8, SLC5A9, SLC60A1, SLC60A2, SLC60A2-DT, SLC66A1, SLC66A2,
SLC66A3, SLC67A1, SLC67A2, SLC68A1, SLC6A11, SLC6A12, SLC6A15, SLC6A19, SLC6A4, SLC6A6, SLC6A8, SLC71A1, SLC71A2, SLC71A3P, SLC75A1, SLC7A1, SLC7A11, SLC7A11-AS1, SLC7A2, SLC7A5, SLC7A5-AS1, SLC7A5P1, SLC7A6, SLC7A6OS, SLC7A7,
SLC7A8, SLC8A1, SLC8A2, SLC8A3, SLC8B1, SLC9A1, SLC9A2, SLC9A3-OT1, SLC9A5, SLC9A7, SLC9A8, SLC9A9, SLC9B1, SLC9B2, SLC9C1, SLC9C2, SLC9D1, SLCO1A2, SLCO2A1, SLCO2B1, SLCO4A1, SLCO4A1-AS1, SLCO5A1, SLCO5A1-AS1, SLEAR,
SLF1, SLF2, SLFN12, SLFN13, SLFN5, SLFNL1, SLIRP, SLIRP-OT1, SLIT2, SLIT2-IT1, SLIT3, SLITRK3, SLITRK6, SLK, SLMAP, SLN, SLPI, SLTM, SLU7, SLX4, SLX4IP, SLX9, SMAD1, SMAD2, SMAD3,
SMAD3-AS1, SMAD4, SMAD5, SMAD6, SMAD7, SMAD9, SMAGP, SMAP1, SMAP2, SMARCA2, SMARCA4, SMARCA5, SMARCAD1, SMARCAD1-DT, SMARCAL1, SMARCB1, SMARCC1, SMARCC2, SMARCD1, SMARCD2, SMARCD3, SMARCE1, SMC1A, SMC1B, SMC2,
SMC3, SMC4, SMC5, SMC6, SMCHD1, SMCO1, SMCO4, SMCR2, SMCR8, SMDT1, SMG1, SMG1P1, SMG1P3, SMG1P5, SMG5, SMG6, SMG7, SMG7-AS1, SMG8, SMG9, SMIM10L1, SMIM12, SMIM13, SMIM14, SMIM14-DT,
SMIM15, SMIM19, SMIM2-AS1, SMIM20, SMIM24, SMIM26, SMIM28, SMIM29, SMIM30, SMIM31, SMIM45, SMIM5, SMIM7, SMLR1, SMNDC1, SMOC1, SMOX, SMPD1, SMPD2, SMPD3, SMPD4, SMPD4BP, SMPDL3A, SMPX, SMTN,
SMU1, SMUG1, SMURF1, SMURF2, SMYD2, SMYD3, SMYD3-AS1, SMYD4, SMYD5, SNAI1, SNAI2, SNAI3-AS1, SNAP23, SNAP25, SNAP25-AS1, SNAP29, SNAP47, SNAP91, SNAPC1, SNAPC2, SNAPC3, SNAPC4, SNAPC5, SNCA, SNCAIP,
SNCAIP-AS2, SNCAIP-AS3, SND1, SND1-IT1, SNED1, SNF8, SNHG1, SNHG10, SNHG11, SNHG12, SNHG15, SNHG16, SNHG17, SNHG19, SNHG20, SNHG21, SNHG25, SNHG26, SNHG29, SNHG3, SNHG31, SNHG32, SNHG33, SNHG4, SNHG5,
SNHG7, SNHG8, SNIP1, SNORA10B, SNORA11B, SNORA13, SNORA14B, SNORA16A, SNORA17A, SNORA17B, SNORA20, SNORA21, SNORA23, SNORA24, SNORA24B, SNORA25B, SNORA26, SNORA30B, SNORA31, SNORA40B, SNORA41B, SNORA44, SNORA49, SNORA50C, SNORA54,
SNORA57, SNORA60, SNORA62, SNORA63D, SNORA73B, SNORA74A, SNORA74B, SNORA74D, SNORA78, SNORA7A, SNORA80B, SNORA9, SNORC, SNORD101, SNORD104, SNORD11, SNORD112, SNORD113-2, SNORD113-8, SNORD114-20, SNORD114-23, SNORD114-28, SNORD114-31, SNORD115-3, SNORD118,
SNORD121B, SNORD12C, SNORD13, SNORD15A, SNORD19B, SNORD19C, SNORD1C, SNORD25, SNORD26, SNORD27, SNORD28, SNORD30, SNORD35B, SNORD38C, SNORD38D, SNORD3J, SNORD42B, SNORD43, SNORD45B, SNORD45C, SNORD46, SNORD48, SNORD49A, SNORD53, SNORD53B,
SNORD54, SNORD55, SNORD58B, SNORD59A, SNORD60, SNORD63, SNORD65C, SNORD67, SNORD70, SNORD71, SNORD72, SNORD84, SNORD93, SNORD95, SNORD96B, SNPH, SNRK, SNRNP200, SNRNP25, SNRNP27, SNRNP35, SNRNP40, SNRNP48, SNRNP70, SNRPA,
SNRPA1, SNRPA1-DT, SNRPB, SNRPB2, SNRPB2P1, SNRPC, SNRPD1, SNRPD2, SNRPD3, SNRPE, SNRPF, SNRPF-DT, SNRPG, SNTA1, SNTB1, SNTB2, SNTG1, SNTN, SNU13, SNW1, SNX1, SNX10-AS1, SNX11, SNX12, SNX13
